Organism: Homo sapiens
Source: Harmonizome dataset Achilles Cell Line Gene Essentiality Profiles
Set type: cell line
Association: gene-cell line associations by sensitivity of cell line to gene knockdown
Measurement: relative cell proliferation

Increased fitness (243):
UBE2R2, CNDP2, SOCS4, NRIP1, IL12A, PLAAT1, CLASP1, SRSF4, ZNF773, TUBB, MAPKAPK2, AP4S1, ELAC1, NPEPPS, SIX6, XBP1, OCM, EXOSC8, PLA2G6, ZNF514, GIPR, ALDH1B1, RBM47, TAS2R5, HTR4,
ZNF138, SNAPIN, NDUFAB1, TLE3, MORF4L1, ATP2A2, CLEC4D, ACAT1, BCHE, PPFIA3, TBL1XR1, MPO, TUBB4B, NGF, RPS6KA4, LPP, BCR, CDO1, CLSTN2, CNGA3, MAP4K3, BTK, TCOF1, EMX2, NEK1,
NRGN, TMF1, RTEL1-TNFRSF6B, SPINK1, EMX1, OGFR, CYP26A1, GTF3C3, DCLK3, ZNF423, GPR183, BCL2, PTDSS2, VRK3, EFEMP2, POMGNT1, RANBP9, PRPF38B, KIF16B, USPL1, CERT1, NSF, TIPE2, ICOS, CYP2B6,
ZNF257, DDX17, ZFP36L1, TAS2R1, ENTPD3, IMMP1L, ZNF681, CNBP, JMJD7-PLA2G4B, TRIM63, ALG1L1P, TUBGCP3, MS4A6E, EGFL6, PPP1R2, MTA3, BRF2, USP9X, SAE1, PM20D1, TESMIN, ZNF728, LDHA, AHCYL2, ADAM22,
DCT, OR7A5, PLPP1, ZNF600, SCN1A, IL22, UBQLNL, SLCO1B1, H3C1, FOXK1, PRRG4, SNRPA, SULF1, GPR160, AVIL, GSC, ZNF729, JMJD1C, NOP16, ZNRF2, MUC7, GALNT4, EIF6, SMARCA4, CD274,
MARF1, OR51T1, ZBTB17, ZNF79, DNAJC8, IFNA2, TRIB3, PLXNB1, ZNF222, CDH20, ALDOA, ATP2B1, PGAM1, PRKCE, PAPOLG, PRKACG, UHRF2, OR52W1, PBK, ERBB3, ZBTB40, DCST1, OGFOD2, DRC8, KCMF1,
ANXA4, EDA, MAP3K11, IGF1, TRA2A, PSAT1, COX7C, KRTAP5-2, INHBC, SIN3B, TOM1, DDX27, LEPROT, CYP4A22, OAZ1, TARBP1, PPWD1, KIT, CLEC2D, RNF144A, AHCTF1, TRPV5, CRYAA, ELF5, WNT1,
PLA2G4B, GAB1, FBXW2, DTNB, ZNF568, POC1A, IL2RB, ZNF407, SULT2A1, ZNF560, CREG1, DR1, GNA13, FGF17, ZBTB22, INPP5F, METAP1, RNF168, ZMYM1, TEAD1, BRCA1, LCK, ZNF737, TLE1, HMGCS1,
CDK4, COX7B2, EGFL7, ABO, TRIP4, NUP58, STK32A, PRDX1, TIGD6, G6PC2, GYS2, GABBR2, SOHLH1, DBNL, POLL, VN1R5, MTREX, NUCB1, ELP1, DMAC2L, USP5, SMAD4, GIT2, PCDHA2, SLC71A2,
FRK, FFAR2, CHRNB2, GOLGA4, DNAJC10, KIR2DL4, RAPGEF4, DYRK1B, DTX3L, ADAMTS6, WFIKKN2, ABR, H1-8, UGT2A1, PPP1CB, ST6GALNAC4, OCRL, ZNF154

Decreased fitness (278):
PRSS55, TRIM62, PPP6C, BRAF, ARF4, BLOC1S1, OIT3, CCND3, ZNF81, USP14, RNF138, KCNJ10, FBXO27, ATF6, LANCL1, CDX4, IRF1, NDUFB2, P2RY13, OR5AU1, CD248, BLOC1S1-RDH5, CPB1, PPP2R2A, ATXN7,
MYLK3, CHRNB1, TAF3, GATA6, C17orf75, ZNF322, USP20, TMOD1, P2RY10, DGKQ, POLR2E, OTUD7B, DDIT4, CDKN1A, CD36, U2AF1L4, NPR2, ZNF573, NHLH2, LYRM7, NDUFV2, KLF5, AFP, SLC37A1, NF1,
ZKSCAN1, TNFSF14, ZNF775, CALML5, IKBKG, APC, NUMBL, NOX4, EHHADH, ATP12A, WNK3, NFKBIB, BMP7, SOD3, EZH2, SLC1A7, CDK6, GZMM, LAPTM4A, ZNF484, HARS1, DHX36, IL1RAPL2, MMP24, MPPE1,
EIF2D, PFN4, ATP1A3, IRS2, TBC1D25, MGAT4C, ZNF835, LEFTY2, USP17L3, BMP8A, PHACTR4, MAPRE2, USP17L4, TRIM33, PIAS4, MTMR12, PSMB2, CFLAR, EEF1A1, UGT1A5, POMC, OR1S1, USP17L5, USP13, POU4F3,
CSK, ZNF781, AKAP10, ATXN10, USP54, APOBEC3G, TSPAN17, PARP1, PPARG, HNRNPM, PTGDS, HSPA2, POU2F2, SLC25A22, SPIB, CYP11A1, PTPN7, CEACAM3, SOX9, ST7, APOM, DPP9, NTRK1, SSBP2, PIN1P1,
HOXA4, VIM, ARPIN-AP3S2, LOXL4, ULBP1, AGPAT5, AHR, SERHL, IGFBP5, ULBP3, PIK3C2G, TCF7, TOX2, HSPA8, RIMS3, ROGDI, DIMT1, EID2, GATAD2A, POU1F1, FOXH1, ABCC11, NRG1, PLAGL2, GTF2A1,
SUMO2, GJC1, GGT3P, DDR2, CSNK2B, RAB10, ACVRL1, USP6, TRAPPC8, PTPN6, USP34, EYS, BCL2L13, BCL2L1, CLIC2, IGFBP4, TNFSF12-TNFSF13, ROCK2, CCR1, CLEC7A, DPP4, ITGAL, HOXA9, KHSRP, PSKH1,
HOMER2, SNAPC1, PKD2, CISH, SMAD5, FCRLA, ZNF334, ACSL6, RBM17, STAT6, TP53, MS4A14, PPID, GK5, ANXA3, ZNF322P1, IFNAR1, RALGAPA1, INPP5D, MXI1, ABHD16B, ITPK1, MT1F, ABHD16A, QRSL1,
DGKA, ARPC5, M6PR, RYR2, KIF17, S1PR3, ZNF500, PFN1, UGGT1, MECP2, TPO, ZNF320, SLC9A5, MYBL2, EIF5B, CARD14, GLUD1, AK3, RICTOR, SRM, DPEP2, ING2, CST2, RGS16, TGFB1I1,
SLC23A1, GGT1, DLX6, BCAP29, RNF25, SPRY4, EIF5AL1, CYSLTR1, CAPN2, AKR7A2P1, MFAP1, IMPDH2, CHDH, RNMT, UCK2, GAP43, DLG4, AP3S2, CTNNB1, OR1S2, SP3, ACTR3, CYP11B2, PRSS12, EPS15L1,
DNM1L, RYBP, RBP2, ILF2, QARS, RPS4X, FAU, TAF13, NPC1, CCL24, GK, EPHA7, ARPC4, DPRX, SLAMF7, JMJD6, ADRA2A, CNGB1, ACHE, RPS9, MLH1, STX17, UBE2D1, DDX51, KRT13,
ASL, KCNJ2, BNC2

Gene list: COLO205
